autosomal recessive nonsyndromic deafness 2
Caenorhabditis elegans, Alliance of Genome Resources disease annotations

An autosomal recessive nonsyndromic deafness that has material basis in mutation in the MYO7A gene on chromosome 11q13.

Identifier: DOID:0110477
Synonyms: autosomal recessive deafness 2; AUTOSOMAL RECESSIVE NONSYNDROMIC HEARING LOSS 2; DFNB2; neurosensory nonsyndromic recessive deafness 2; NSRD2
Parent terms: is a autosomal recessive nonsyndromic deafness
Evidence codes: IEA electronic annotation

Associated genes (1):
- hum-6 (Unconventional myosin heavy chain 6): implicated via orthology, IEA based on MYO7A (Hsa), Myo7a (Mmu), ck (Dme)
